TRIM27
Homo sapiens, Enrichr library BioPlex 2017

Set type: proteins that physically interact with the named protein or belong to its complex
Resource: http://bioplex.hms.harvard.edu/

Genes (13):
- IKZF5 (IKAROS family zinc finger 5)
- INAVA (innate immunity activator)
- KRABD3 (KRAB domain containing 3)
- LGALS3BP (galectin 3 binding protein)
- MAP7D2 (MAP7 domain containing 2)
- NDE1 (nudE neurodevelopment protein 1)
- NDEL1 (nudE neurodevelopment protein 1 like 1)
- NOP53 (NOP53 ribosome biogenesis factor)
- POTEB (POTE ankyrin domain family member B)
- ZNF219 (zinc finger protein 219)
- ZNF621 (zinc finger protein 621)
- ZNF764 (zinc finger protein 764)
- ZNF785 (zinc finger protein 785)
